Organism: Homo sapiens
Source: Harmonizome dataset HMDB Metabolites of Enzymes
Set type: metabolite
Association: protein-metabolite associations by manual literature curation
Measurement: association by literature curation

Genes (39):
- B3GALT5 (beta-1,3-galactosyltransferase 5)
- B3GNT5 (UDP-GlcNAc:betaGal beta-1,3-N-acetylglucosaminyltransferase 5)
- CD1A (CD1a molecule)
- CD1B (CD1b molecule)
- CD1C (CD1c molecule)
- CD1D (CD1d molecule)
- CD1E (CD1e molecule)
- CPTP (ceramide-1-phosphate transfer protein)
- GBA2 (glucosylceramidase beta 2)
- GBGT1 (globoside alpha-1,3-N-acetylgalactosaminyltransferase 1 (FORS blood group))
- GLTP (glycolipid transfer protein)
- GLTPD2 (glycolipid transfer protein domain containing 2)
- GM2A (ganglioside GM2 activator)
- GPAA1 (glycosylphosphatidylinositol anchor attachment 1)
- LBP (lipopolysaccharide binding protein)
- NPC2 (NPC intracellular cholesterol transporter 2)
- PIGA (phosphatidylinositol glycan anchor biosynthesis class A)
- PIGB (phosphatidylinositol glycan anchor biosynthesis class B)
- PIGC (phosphatidylinositol glycan anchor biosynthesis class C)
- PIGF (phosphatidylinositol glycan anchor biosynthesis class F)
- PIGG (phosphatidylinositol glycan anchor biosynthesis class G (EMM blood group))
- PIGH (phosphatidylinositol glycan anchor biosynthesis class H)
- PIGK (phosphatidylinositol glycan anchor biosynthesis class K)
- PIGL (phosphatidylinositol glycan anchor biosynthesis class L)
- PIGM (phosphatidylinositol glycan anchor biosynthesis class M)
- PIGN (phosphatidylinositol glycan anchor biosynthesis class N)
- PIGO (phosphatidylinositol glycan anchor biosynthesis class O)
- PIGP (phosphatidylinositol glycan anchor biosynthesis class P)
- PIGQ (phosphatidylinositol glycan anchor biosynthesis class Q)
- PIGS (phosphatidylinositol glycan anchor biosynthesis class S)
- PIGT (phosphatidylinositol glycan anchor biosynthesis class T)
- PIGU (phosphatidylinositol glycan anchor biosynthesis class U)
- PIGV (phosphatidylinositol glycan anchor biosynthesis class V)
- PIGW (phosphatidylinositol glycan anchor biosynthesis class W)
- PIGX (phosphatidylinositol glycan anchor biosynthesis class X)
- PIGY (phosphatidylinositol glycan anchor biosynthesis class Y)
- PIGZ (phosphatidylinositol glycan anchor biosynthesis class Z (Gwada blood group))
- PLEKHA8 (pleckstrin homology domain containing A8)
- PLEKHA8P1 (pleckstrin homology domain containing A8 pseudogene 1)

Gene list: Ganglioside GD3 (d18:0/26:1(17Z))
Link: http://www.hmdb.ca/metabolites/HMDB11870
